Organism: Homo sapiens
Source: GeneSigDB
Tissue: Prostate
Study organism: Human
Platform: affy_U133Plus2
Source paper: PMID 18245496, SuppTable31

Genes (66):
IGHM IRF1 RGS1 MS4A1 LSP1 IFITM3 CD1C CCL19 IL1R2 POU2AF1 MX2 IFITM1 OAS2 FYB1 NR4A2 FCMR GBP1 LILRB1 CLEC4A CTSC ITGB2 IFI6 IRF9 C1QA HLA-DRB1
IL15 IGHGP TRAT1 AE000661.28 CD53 HLA-DQA2 STAP1 CD28 IL7R FCGR2B APOBEC3G HLA-DQB1 INHBB NFIL3 ZAP70 HLA-B IFIT3 ERAP1 TAPBPL CD83 CLU IL16 C1QB IDO1 MX1
HLA-F GPR183 CXCL9 IFITM2 LY96 IFI27 LCP2 SLAMF1 CSF2RB CCL4 CCL5 HLA-G TAP2 IRF8 HLA-DQA1 CD93

Signature: Prostate_Wallace08_86genes
Supplementary Table 3: Differently expressed tumor genes* annotated by GOBP term “Immune Response” * The listed genes (n = 66) are differently expressed (FDR ? 30%) comparing tumors from African-American men with tumors from European-American men (reference) and have been annotated to the GOBP term “Immune Response”. Figure 2 is the reference.
